Organism: Homo sapiens
Source: Harmonizome dataset GAD Gene-Disease Associations
Set type: disease
Association: gene-disease associations curated from genetic association studies
Measurement: genetic association by data aggregation from genome-wide association and other genetic association studies

Genes (7):
- LTA (lymphotoxin alpha)
- IL4 (interleukin 4)
- IL2 (interleukin 2)
- IL10 (interleukin 10)
- IL15 (interleukin 15)
- IL6 (interleukin 6)
- TNF (tumor necrosis factor)

Gene list: asthma; eczema; allergic disease
disease cluster belonging to disease group immune (Genetic Association Database)
